Organism: Homo sapiens
Source: Enrichr library DisGeNET
Set type: genes associated with a disease
Resource: https://www.disgenet.org

Genes (12):
APOE, BCL2, BCL6, CYBA, CYBB, EWSR1, HLA-DRB1, IGH, NCF1, NCF2, NCF4, WT1

Set: Mediastinal lymphadenopathy
